Set: Keratosis follicularis spinulosa decalvans ORPHA:2340
Species: Homo sapiens
Database: Enrichr library Orphanet Augmented 2021
Set type: genes associated with a disease
Resource: http://www.orphadata.org/

Genes (103):
ABCA1 ACOX2 ACVR1 ADAM9 AFF4 ANXA5 APLP2 APP ARHGEF10L ARHGEF40 ARPIN ASPH ATRN BMPR2 C1R C1S C3 CDC42BPB CFB COL6A1 CPD CST3 CTNND1 CTSB CTSL
CYFIP1 CYP27A1 DAB2 DOCK1 EPAS1 EPHX1 EPS8 FAM114A1 FAM20C FCHO2 FKBP9 FMNL2 FN1 FNDC3B GASK1B GNS GPNMB GPR107 GSN HEXB HGSNAT HTRA1 IL13RA1 IL1R1 ITGAV
KIF13A LAMB2 LAMP2 LAPTM4A LPAR1 LRP1 MBTPS2 MMP14 MRAS MYO1E MYOF NID1 NRP2 OLFML2B PALLD PCYOX1 PLBD2 PLPP3 PLXNB2 PON2 PSAP PTPRM PXDC1 RAPH1 RGL1
RIN2 RNASE4 RNF217 RRBP1 RUSC2 SASH1 SAT1 SBF2 SCARB2 SDC2 SEC16B SEMA3C SEPTIN10 SERPING1 SGMS2 SH3BP4 SH3PXD2B SIRPA SMPDL3A SRPX2 TBC1D9 TGFBI TIMP2 TK2 TNS3
VAMP3 WDFY3 WLS
